# RKN

Organism: Homo sapiens
Source: Harmonizome dataset CCLE Cell Line Gene CNV Profiles
Set type: cell line
Association: gene-cell line associations by copy number variation of gene across cell lines
Measurement: copy number variation by microarray

cell line derived from soft_tissue (Cancer Cell Line Encyclopedia)

High copy number (670):
RNASE4, MIR5009, RESF1, BICD1, CAMKK2, PKP2, YARS2, GJD2, KATNBL1, PGBD4, EMC7, IPO8, FGD4, DNM1L, NOP10, EMC4, LPCAT4, NUTM1, SLC12A6, MIR3942, ANP32AP1, ZNF410, ENTPD5, FAM161B, AVEN,
TMCO5B, CHRM5, MIR4505, ACOT6, ZNF770, AQR, ACOT4, PNMA1, DNAL1, ISCA2, MIR4709, NPC2, FCF1, PROX2, AREL1, DLST, RPS6KL1, VRTN, SYNDIG1L, ABCD4, VSX2, PGF, LTBP2, MLH3, EIF2B2,
ZC2HC1C, PTGR2, RBM5, ACTC1, DMBT1, CAPRIN2, RIOX1, TMTC1, NSMCE3, BBOF1, ALDH6A1, NEK9, ERG28, YLPM1, ACYP1, SLC38A3, GNAT1, SEMA3F, MIDEAS, LOC100289656, PDCD6IPP2, GOLGA6L7, OVCH1, KLHL42, PTHLH,
HLCS, ESRRB, LRRC74A, ANGEL1, VASH1, GREM1, H3-5, ACOT2, FOS, LINC01220, TMED10, IRF2BPL, ZDHHC22, CIPC, TTLL5, GPATCH2L, IFT43, TGFB3, FLVCR2, BATF, DPH6, ETFBKMT, FAR2, ERGIC2, AMN1,
DENND5B-AS1, MANSC4, REP15, MRPS35, GOLGA8B, JDP2, MIR211, MTMR10, FAN1, KLF13, LOC283710, OTUD7A, TMEM63C, FMN1, POMT2, NGB, MIR1260A, KCNJ8, GABRA5, ANAPC5, CCDC91, DENND5B, MIR920, BMAL2, HERC2P10,
SLIRP, SLIRP-OT1, ALKBH1, ADCK1, TRPM1, SCG5, HERC2, ENTREP2, ST8SIA1, OCA2, TJP1, COQ6, FLJ13224, SINHCAF, CMAS, ABCC9, MED21, C12orf71, ITPR2, SMCO2, INTS13, TM7SF3, FGFR1OP2, PPFIBP1, WHAMMP1,
STK38L, APBA2, BHLHE41, SSPN, GABRB3, EMILIN3, LPIN3, PLCG1, C2CD5, ETNK1, LINC00477, SNW1, SOX5, TSPAN11, LINC02915, DDX11, DDX11-AS1, TOP1, RASSF8-AS1, RASSF8, P2RX4, UBE3A, TSLIG3B, SPRED1, LINC02694,
RASGRP1, CHD6, WFDC8, CYFIP1, WFDC6, SPINT3, EPPIN, EPPIN-WFDC6, TUBGCP5, WFDC3, SPATA25, ZSWIM1, NEURL2, DNTTIP1, WFDC11, WFDC10A, WFDC9, UBE2C, ZSWIM3, TNNC2, CTSA, PLTP, PCIF1, ACOT8, WFDC13,
SNX21, WFDC10B, KNSTRN, DISP2, PHGR1, GPR176, SNORD115-44, SNORD115-47, SNORD115-42, SNORD115-45, CCDC9B, SNORD115-48, SNORD115-41, MRPL42P5, SNORD115-40, ANKRD63, WFDC2, SRP14, RPUSD2, EIF2AK4, TMCO5A, LOC283683, MIR4302, MIR4715, IVD,
BAHD1, CHST14, SLC35H1, CDH22, MAGEL2, MMP9, ZNF334, ELMO2, MKRN7P, ZNF663P, OCSTAMP, CD40, SYS1-DBNDD2, DBNDD2, SYS1, TP53TG5, SNORD115-1, PAK6, PAK6-AS1, BUB1B, BMF, OIP5-AS1, OIP5, CHP1, PLCB2,
NDUFAF1, NUSAP1, PIGT, SNORD115-20, SNORD115-23, SNORD115-22, SNORD115-25, SNORD115-39, SNORD115-38, PWAR4, SNORD115-33, SNORD115-37, SNORD115-34, SNORD115-24, SNORD115-28, SNORD115-30, SNORD115-35, SNORD115-26, SNORD115-19, SNORD115-17, SNORD115-18, SNORD115-13, SNORD115-14, SNORD115-16, SNORD115-27,
EXD1, NIPA2, ZHX3, OSM, LIF, LINC02909, ARHGAP11A, WHAMMP2, HORMAD2, SPINT4, NIPA1, LINC02249, SLC13A3, TP53RK, SLC2A10, CHRNA7, SGIP1, PLCZ1, CAPZA3, ATP10A, PDE3A, SLCO1C1, NDN, MATN4, RBPJL,
SDC4, THBS1, BOK, LINC00929, ZNF335, SORD, PWAR1, SNORD115-2, SNHG14, SRP14-DT, SNORD115-15, SNORD115-21, SNORD115-31, SNORD115-32, OSER1-DT, JPH2, OSER1, GABRG3, R3HDML, WHAMMP3, BCAT1, CSNK1A1P1, AEBP2, ARHGEF12, TOMM34,
STK4-DT, YWHAB, PABPC1L, LOC100506393, AAMP, GPBAR1, PNKD, ARPC2, CATIP, TMBIM1, RIMS4, KCNK15, CCN5, SNORD116-8, SNORD116-5, SNORD116-7, SNORD116-2, SNORD116-6, SNORD116-15, SNORD116-14, SNORD116-26, SNORD116-21, SNORD116-22, SNORD116-16, SNORD116-28,
SNORD116-25, SNORD116-27, SNORD116-13, SNORD116-24, SNORD116-12, SNORD116-10, SNORD116-17, SNORD116-29, SNORD116-4, SNORD116-20, SNORD116-1, SNORD116-19, SNORD116-18, SNORD116-23, SNORD116-11, SNORD116-3, SNORD116-9, SNORD64, PWARSN, PWAR5, SNORD107, SNORD108, SLC12A5, IRAG2, MKRN3,
MIR4508, GDAP1L1, FITM2, ADA, PKIG, MIR4510, LINC01260, SLPI, L3MBTL1, SGK2, IFT52, MIR3646, GTSF1L, MYBL2, LOC145845, KNL1, SRSF6, WFDC5, KCNS1, STK4, TTPAL, FSIP1, SERINC3, HNF4A, RAD51-AS1,
NPAP1, DNAJC17, RMDN3, GCHFR, C15orf62, SNURF, NCOA5, WFDC12, PI3, SEMG2, SEMG1, ZFYVE19, CCDC32, ETFRF1, DNAI7, MEIS2, PIK3C2G, CHRFAM7A, GOLGA6L1, LOC100128714, KRAS, RAD51, PWRN1, ALG10, PLEKHA5,
PPP1R14D, CDIN1, MIR3616, LMNTD1, THOC3, SNORD115-3, SNORD115-4, SNORD115-6, HERC2P9, SNORD115-7, SNORD115-8, TOX2, INO80, RHOV, DLL4, SNORD115-43, SNORD115-29, SNORD115-36, SNORD115-11, SNORD115-10, RYR3, JMJD7, PLA2G4B, JMJD7-PLA2G4B, SNORD115-9,
SNORD115-12, SNORD115-5, BLOC1S6, SNRPN, SPINT1, VPS18, CHAC1, EHD4, DUOXA2, DUOX1, DUOXA1, PWRN2, SHF, MIR147B, COXFA4L3, SLC30A4, MIR4310, HMGN2P46, MAPKBP1, PLA2G4D, PLA2G4E, SNORD109B, SNORD109A, SLC28A2, LINC02898,
LTK, TYRO3, MIR626, GATM, AFG2B, MGA, SPTBN5, KHDRBS1, MIR627, TMEM87A, NSRP1, PCDHA7, PCDHA5, PCDHA1, PCDHA2, PCDHA3, PCDHA6, PCDHA4, LINC00941, PCDHA8, PCDHA9, DHRS4L2, RPAP1, SQOR, LRRC57,
HAUS2, WDR45B, GANC, SYT10, CAPN3, CDAN1, VPS39, UBR1, PLA2G4F, TTBK2, AP1G2, JPH4, FN3KRP, DHRS4-AS1, LOC100131496, DHRS2, NTSR1, PKDCC, GPR158-AS1, LINC01056, LINC00029, SNAP23, ZNF106, FOXK2, STARD9,
MAPDA, TGM7, ZSCAN29, LCMT2, EPB42, TGM5, RAB40B, TMEM62, CCNDBP1, LINC00494, THTPA, ZFHX2, PTP4A2, LINC00659, SLC6A4, BLMH, MRGBP, OGFR, DPH3P1, TCFL5, COL9A3, DIDO1, BHLHE23, GID8, PCMTD2,
SLC17A9, GOLGA8S, HAR1B, HAR1A, TUBGCP4, PRTFDC1, SLCO1B3, HELZ2, THNSL1, ENKUR, CEBPE, C14orf119, CSE1L, MIR124-3, DHRS4, ELL3, SOX18, C20orf204, MIR208B, LKAAEAR1, RGS19, NPBWR2, SAMD10, ZNF512B, PRPF6,
UCKL1-AS1, LOC63930, PPDPF, TCEA2, ARFGAP1, MIR4326, MYT1, TP53BP1, FLJ16779, NDUFAF4P1, COPS2, MIR4716, YTHDF1, SLCO1B7, DUOX2, ZMYND8, ZFAS1, SNORD12, SNORD12B, SNORD12C, MTG2, DDX27, ZNFX1, GMEB2, PSMA7,
STAU1, SS18L1, LSM14B, FNDC11, PTK6, SRMS, SLC7A8, CDH24, REM2, ACIN1, MFAP1, HYPK, SERINC4, MIR1282, SERF2, SERF2-C15ORF63, AJUBA, RBM23, HAUS4, C14orf93, MIR4707, PRMT5, PSMB5, PSMB11, LOC100288637,
GOLT1B, SPX, RECQL, DAD1, EEF1A2, SLCO4A1-AS1, SLCO4A1, CHRNA4, BIRC7, MIR3196, NKAIN4, ABHD4, ABHD16B, TPD52L2, MIR1257, MIR647, UCKL1, MIR1914, NGDN, NCOA3, MIR208A, EYA2, MIR941-4, MIR941-1, MIR941-2,
MIR941-3, DNAJC5, PDIA3, PREX1, EIF3J-DT, EIF3J, MAP1A, ZGPAT, SLC7A7, LRP10, OXA1L, MIR133A2, MIR1-1HG, MIR1-1, CRMA, COL20A1, CTDSPL2, BOK-AS1, SECISBP2L, PIN4P1

Low copy number (138):
ALDH1L2, ATP5MC2, TYW1B, WASHC4, MBNL3, RUMY1, AVPR1B, USP26, HS6ST2-AS1, TFDP3, SRGAP2, PIGR, IKBKE, RASSF5, IL10, FCAMR, IL24, FCMR, DYRK3, GPC4, ACSM2B, IL20, RHEX, LYPLAL1, TGFB2-AS1,
RRP15, LINC00210, C1orf116, YOD1, C4BPA, PFKFB2, CD55, C4BPB, RAB20, FAT3, MAPKAPK2, TRAF3IP3, C1orf74, IRF6, G0S2, HSD11B1, CD34, MIR205, MIR205HG, LINC00467, NEK2, RCOR3, SERTAD4-AS1, SERTAD4, BATF3,
TATDN3, FLVCR1, FLVCR1-DT, VASH2, ANGEL2, RPS6KC1, MIR4260, TRPM2, SYT14, CHD9, IL19, GPC3, PALM2AKAP2, TGFB2, TRAF5, KCTD3, CR2, MIR29B2, MIR29C, LOC148696, UTP25, DTL, MIR3122, RD3, SLC30A1,
NENF, PACC1, PPP2R5A, SNORA16B, GARIN4, ATF3, NSL1, LINC00538, PROX1, LYPLAL1-AS1, ENOX1, ITPKA, RTF1, LIPH, INTS7, CCND2, CAMK1G, MTSS1, CENPF, LPGAT1, SMYD2, HS6ST2, KLHL1, WDR88, PLXNA2,
NETO1, RBFOX1, CR1, KCNK2, CD46, DPH6-DT, RMST, TP53TG3D, KCNH1, SPATA17, RPA4, CTSE, CR1L, LINC00333, EIF2D, ANO3, GABRA3, NXN, LAMB3, CDKN2B, ESRRG, SPINK13, ANK2, ARHGAP22, HHAT,
CDKN2B-AS1, SCN3B, COL4A2, USH2A, ACTR3, SPATA45, PTPN14, LINC00273, NAALADL2-AS3, RSU1, HPSE2, MIR548F3, TSHZ3
